lipid phosphorylation (GO:0046834)
Drosophila melanogaster, FlyEnrichr library GO Biological Process GeneRIF Predicted zscore

Set type: genes predicted for the term from their co-expression with genes already linked to it

Genes (79):
- unc-13 (unc-13)
- Tnks (tankyrase)
- Octalpha2R (alpha2-adrenergic-like octopamine receptor)
- PlexB (Plexin B)
- CASK (CASK)
- DCP2 (Decapping protein 2)
- Mob2 (Mob2)
- unc-104 (uncoordinated-104)
- g (garnet)
- RhoGAPp190 (Rho GTPase activating protein p190)
- Ace (Acetylcholine esterase)
- bun (bunched)
- Dab (Disabled)
- mle (maleless)
- ewg (erect wing)
- S6kII (Ribosomal protein S6 kinase II)
- Schip1 (Schwannomin interacting protein 1)
- DIP2 (DISCO Interacting Protein 2)
- Cow (Carrier of Wingless)
- lap (like-AP180)
- Sema1a (Semaphorin 1a)
- bves (bves)
- Pkn (Protein kinase N)
- ths (thisbe)
- Plc21C (Phospholipase C at 21C)
- mei-P26 (meiotic P26)
- pan (pangolin)
- Atg1 (Autophagy-related 1)
- dlg1 (discs large 1)
- Hs3st-A (Heparan sulfate 3-O sulfotransferase-A)
- norpA (no receptor potential A)
- rut (rutabaga)
- Nf1 (Neurofibromin 1)
- wnd (wallenda)
- nSyb (neuronal Synaptobrevin)
- inaE (inactivation no afterpotential E)
- psq (pipsqueak)
- rdgB (retinal degeneration B)
- Dys (Dystrophin)
- sdt (stardust)
- Cds (CDP-diacylglycerol synthase)
- scrib (scribble)
- futsch (futsch)
- Oamb (Octopamine receptor in mushroom bodies)
- Lar (Leukocyte-antigen-related-like)
- EcR (Ecdysone receptor)
- Hcs (Holocarboxylase synthetase)
- spen (split ends)
- AGO1 (Argonaute-1)
- Fak (Focal adhesion kinase)
- Eph (Eph receptor tyrosine kinase)
- Ptp4E (Protein tyrosine phosphatase 4E)
- par-1 (par-1)
- Cadps (Calcium-dependent secretion activator)
- bchs (blue cheese)
- Ephrin (ephrin)
- Syt4 (Synaptotagmin 4)
- Actbeta (Activin-beta)
- rg (rugose)
- Pcf11 (Pcf11 cleavage and polyadenylation factor subunit)
- pum (pumilio)
- Sxl (Sex lethal)
- wit (wishful thinking)
- Ten-a (Tenascin accessory)
- Lrrk (Leucine-rich repeat kinase)
- shi (shibire)
- trio (trio)
- kug (kugelei)
- jvl (javelin-like)
- Shal (Shaker cognate l)
- chn (charlatan)
- Kap3 (Kinesin associated protein 3)
- fred (friend of echinoid)
- PlexA (Plexin A)
- Dap160 (Dynamin associated protein 160)
- Syn (Synapsin)
- toy (twin of eyeless)
- Afti (Aftiphilin)
- Dhc64C (Dynein heavy chain 64C)
